Organism: Homo sapiens
Source: Rat Genome Database Pathway Ontology annotations
Evidence codes: EXP inferred from experiment; IEA electronic annotation; ISO sequence orthology; TAS traceable author statement

Genes annotated directly (11):
- SUCLA2 (succinate-CoA ligase ADP-forming subunit beta): IEA from KEGG; ISO PMID:17403370
- SUCLG2 (succinate-CoA ligase GDP-forming subunit beta): EXP from SMPDB; IEA from KEGG; ISO PMID:17403370
- SUCLG1 (succinate-CoA ligase GDP/ADP-forming subunit alpha): EXP from SMPDB; IEA from KEGG; ISO PMID:17403370
- OGDH (oxoglutarate dehydrogenase): EXP from SMPDB; TAS PMID:10672230; IEA from KEGG
- SDHB (succinate dehydrogenase complex iron sulfur subunit B): EXP from SMPDB; TAS PMID:16143825; IEA from KEGG
- DLST (dihydrolipoamide S-succinyltransferase): EXP from SMPDB; TAS PMID:10672230; IEA from KEGG
- SDHA (succinate dehydrogenase complex flavoprotein subunit A): EXP from SMPDB; TAS PMID:16143825; IEA from KEGG
- MPC1 (mitochondrial pyruvate carrier 1): EXP from SMPDB
- SDHD (succinate dehydrogenase complex subunit D): EXP from SMPDB; TAS PMID:16143825; IEA from KEGG
- SDHC (succinate dehydrogenase complex subunit C): EXP from SMPDB; TAS PMID:16143825; IEA from KEGG
- DLD (dihydrolipoamide dehydrogenase): EXP from SMPDB; TAS PMID:10672230; IEA from KEGG

Genes annotated directly: EXP from SMPDB; IEA from KEGG (11):
DLAT, PC, IDH3B, CS, FH, IDH3G, PDHA1, MDH2, IDH3A, ACO2, PDHB

Genes annotated directly: IEA from KEGG (9):
- PCK2 (phosphoenolpyruvate carboxykinase 2, mitochondrial)
- ACO1 (aconitase 1)
- IDH2 (isocitrate dehydrogenase (NADP(+)) 2)
- PDHA2 (pyruvate dehydrogenase E1 subunit alpha 2)
- IDH1 (isocitrate dehydrogenase (NADP(+)) 1)
- ACLY (ATP citrate lyase)
- PCK1 (phosphoenolpyruvate carboxykinase 1)
- MDH1 (malate dehydrogenase 1)
- OGDHL (oxoglutarate dehydrogenase L)

Pathway: citric acid cycle pathway
The series of chemical reactions that are central to all aerobic cells and constitute the citric acid cycle. Also known as the tricarboxylic acid cycle (TCA) or Krebs cycle, it is the center of convergence for all molecular fuels.
Identifier: PW:0000026
Parent terms: is a energy metabolic pathway; part of energy homeostasis pathway
Child terms with annotated genes: altered citric acid cycle pathway (3)
